kinase activity
Homo sapiens, Gene Ontology annotations

Catalysis of the transfer of a phosphate group, usually from ATP, to a substrate molecule.

Identifier: GO:0016301
Synonyms: phosphokinase activity
Parent terms: is a transferase activity, transferring phosphorus-containing groups
Child terms with annotated genes: lipid kinase activity (41); NAD+ kinase activity (2); adenylylsulfate kinase activity (2); choline kinase activity (2); creatine kinase activity (5); dephospho-CoA kinase activity (2); dolichol kinase activity (1); ethanolamine kinase activity (4); glycerol kinase activity (4); glycerone kinase activity (1); mevalonate kinase activity (1); pantothenate kinase activity (3); phosphoglycerate kinase activity (2); phosphomevalonate kinase activity (1); protein kinase activity (565); selenide, water dikinase activity (2); pyridoxal kinase activity (1); riboflavin kinase activity (1); glycerate kinase activity (1); carbohydrate kinase activity (21); amino acid kinase activity (2); nucleobase-containing compound kinase activity (40); ADP-specific glucokinase activity (1); L-seryl-tRNA(Sec) kinase activity (1); gluconokinase activity (1); acylglycerol kinase activity (2); alkylglycerol kinase activity (3); farnesyl diphosphate kinase activity (1); glucosamine kinase activity (1); glucose-1,6-bisphosphate synthase activity (1); fucokinase activity (1); ribosylnicotinamide kinase activity (3); sedoheptulokinase activity (1); triokinase activity (1); nicotinate riboside kinase activity (3); protein-fructosamine 3-kinase activity (1); muramyl dipeptide kinase activity (1); inositol phosphate kinase activity (11)
Aspect: molecular function
Further genes annotated only to more specific terms: 602
Evidence codes: IBA biological aspect of ancestor; IDA direct assay; IEA electronic annotation; IGI genetic interaction; IKR key residues; IMP mutant phenotype; ISS sequence or structural similarity; NAS non-traceable author statement; TAS traceable author statement

Genes annotated directly (43):
- NEK1 (NIMA related kinase 1): enables, IMP PMID:19158487
- CDC7 (cell division cycle 7): enables, IDA PMID:9250678
- TAF1 (TATA-box binding protein associated factor 1): enables, IDA (has input MDM2) PMID:18548200
- SYK (spleen associated tyrosine kinase): enables, IDA PMID:9490415
- BCKDK (branched chain keto acid dehydrogenase kinase): enables, TAS PMID:11839747
- CDK1 (cyclin dependent kinase 1): enables, IDA (has input RECQL5; directly positively regulates helicase activity) PMID:28575661; IEA
- COQ8A (coenzyme Q8A): enables, IDA PMID:25498144; IDA PMID:27499294
- CSNK2A1 (casein kinase 2 alpha 1): enables, IDA PMID:18548200
- LYN (LYN proto-oncogene, Src family tyrosine kinase): enables, NAS PMID:24217950
- CDK5R1 (cyclin dependent kinase 5 regulatory subunit 1): enables, ISS
- ACAD10 (acyl-CoA dehydrogenase family member 10): enables, IMP PMID:39174697; ISS
- FN3KRP (fructosamine 3 kinase related protein): enables, TAS; IBA; IEA
- PSTK (phosphoseryl-tRNA kinase): enables, IBA
- PKN2 (protein kinase N2): enables, IDA (has input UniProtKB:O92972-PRO_0000278753) PMID:15364941
- CCL3 (C-C motif chemokine ligand 3): enables, IDA (has input MAPK3) PMID:21403648
- AKT1 (AKT serine/threonine kinase 1): enables, IDA PMID:14749367; IEA
- ABL1 (ABL proto-oncogene 1, non-receptor tyrosine kinase): enables, IMP PMID:28288113; IEA
- MASTL (microtubule associated serine/threonine kinase like): enables, IDA PMID:20818157
- NME1 (NME/NM23 nucleoside diphosphate kinase 1): enables, IDA (has input L-threonine residue; has output O-phosphonato-L-threonine(2-) residue; has input L-serine residue; has output O-phospho-L-serine(2-) residue) PMID:8529641
- LRRK2 (leucine rich repeat kinase 2): enables, IDA PMID:17114044; IMP (part of negative regulation of autophagosome assembly) PMID:23916833
- PRKD3 (protein kinase D3): enables, IDA PMID:22228765
- ACAD11 (acyl-CoA dehydrogenase family member 11): enables, ISS
- STK39 (serine/threonine kinase 39): enables, ISS; IEA
- EPHA4 (EPH receptor A4): enables, IGI with EFNA1, EFNA3 (part of positive regulation of amyloid precursor protein catabolic process) PMID:24217950
- CDK9 (cyclin dependent kinase 9): enables, IDA PMID:22959624
- GSK3B (glycogen synthase kinase 3 beta): enables, IDA PMID:15448698; IDA PMID:24391509
- EIF2AK2 (eukaryotic translation initiation factor 2 alpha kinase 2): enables, IDA (occurs in cytoplasm; has input ILF3; directly positively regulates virus receptor activity) PMID:21123651; IDA (occurs in cytoplasm) PMID:21123651
- CDK5 (cyclin dependent kinase 5): enables, ISS
- PINK1 (PTEN induced kinase 1): enables, IDA PMID:15824318; NAS PMID:21563316; IEA
- IRAK4 (interleukin 1 receptor associated kinase 4): enables, IDA (has input IRAK1; directly positively regulates kinase activity) PMID:11960013
- DGKE (diacylglycerol kinase epsilon): enables, IDA (has input 1,2-dioleoylglycerol) PMID:18004883; IEA
- PKMYT1 (protein kinase, membrane associated tyrosine/threonine 1): enables, IDA PMID:9268380
- VRK1 (VRK serine/threonine kinase 1): enables, IDA PMID:21543316
- FN3K (fructosamine 3 kinase): enables, TAS; IEA
- CDKL5 (cyclin dependent kinase like 5): enables, IDA PMID:15917271
- IRAK1 (interleukin 1 receptor associated kinase 1): enables, IDA PMID:12054681; IDA (has input IRAK1) PMID:14625308; IDA (part of interleukin-1-mediated signaling pathway; occurs in cytoplasm; has input IRAK1) PMID:14625308
- MAP3K7 (mitogen-activated protein kinase kinase kinase 7): enables, IDA PMID:11460167
- PRKD1 (protein kinase D1): enables, IDA PMID:24623306
- DGKZ (diacylglycerol kinase zeta): enables, IDA (has input 1,2-dioleoylglycerol) PMID:18004883; IEA
- NME2 (NME/NM23 nucleoside diphosphate kinase 2): enables, IDA (has input L-threonine residue; has output O-phosphonato-L-threonine(2-) residue; has input L-serine residue; has output O-phospho-L-serine(2-) residue) PMID:8529641
- MAPK15 (mitogen-activated protein kinase 15): enables, IDA PMID:19166846; IDA PMID:20638370; IDA PMID:28842414
- DGKA (diacylglycerol kinase alpha): enables, IDA (has input 1,2-dioleoylglycerol) PMID:18004883; IEA
- TAOK1 (TAO kinase 1): enables, IDA (has input tubulin complex) PMID:12639963; NAS PMID:14517247

Genes annotated directly: enables, IEA (68):
EGFR, PI4KA, AGK, PI4KB, GK2, SMG1, DGKH, ALDH18A1, SHPK, SPHK1, CERK, PIK3CD, GK3, ITPKA, CKB, CKM, CDK2, GK5, CDK7, DGKG, XYLB, GALK1, ATR, SRC, SPHK2,
PIK3C2B, PIK3CA, TRPM7, UCK2, UCK1, PIK3CG, CKMT1A, IDNK, FGGY, CCND1, PDGFRB, PIK3C2G, MTOR, PRKDC, DGKI, ITPKB, PIK3C2A, ITPKC, IPMK, RSKR, IP6K2, ATM, CCNE1, GK, DGKQ,
MAPK1, PI4KAP2, IP6K1, DGKD, DGKK, CDK4, IP6K3, CERKL, UCKL1, DGKB, CKMT2, CDK6, ADK, RBKS, GALK2, CCNH, PIK3C3, PIK3CB

Shown not to apply (3):
- SCYL3 (SCY1 like pseudokinase 3): enables, IDA PMID:12651155
- TRIB3 (tribbles pseudokinase 3): enables, IDA PMID:12743605
- TRRAP (transformation/transcription domain associated protein): enables, IKR PMID:9708738
